Organism: Rattus norvegicus
Source: Alliance of Genome Resources disease annotations
Evidence codes: IEA electronic annotation

Associated genes (1):
- Ngf (nerve growth factor): implicated via orthology, IEA based on NGF (Hsa)

Disease: hereditary sensory and autonomic neuropathy type 5
A hereditary sensory and autonomic neuropathy characterized by impaired pain and thermal perception in the extremities and selective reduction in small myelinated fibers that has material basis in homozygous mutation in the NGF gene on chromosome 1p13.
Identifier: DOID:0070145
Synonyms: congenital sensory neuropathy with selective loss of small myelinated fibers; hereditary sensory and autonomic neuropathy, type V; hereditary sensory autonomic neuropathy, type 5; HSAN 5; HSAN5; HSAN Type V
Parent terms: is a hereditary sensory and autonomic neuropathy; is a autosomal recessive disease; is a Congenital Pain Insensitivity
